cellular response to X-ray
Rattus norvegicus, Gene Ontology annotations

Any process that results in a change in state or activity of a cell (in terms of movement, secretion, enzyme production, gene expression, etc.) as a result of X-ray radiation. An X-ray is a form of electromagnetic radiation with a wavelength in the range of 10 nanometers to 100 picometers (corresponding to frequencies in the range 30 PHz to 3 EHz).

Identifier: GO:0071481
Synonyms: cellular response to X-ray radiation stimulus
Parent terms: is a response to X-ray; is a cellular response to ionizing radiation
Aspect: biological process
Evidence codes: IDA direct assay; IEA electronic annotation; IEP expression pattern; ISO sequence orthology; ISS sequence or structural similarity

Genes annotated directly (15):
- Kat5 (lysine acetyltransferase 5): involved in, IEP PMID:15985650
- Lcn2 (lipocalin 2): involved in, IEP PMID:23331620
- Sfrp2 (secreted frizzled-related protein 2): involved in, IEA; ISO
- Sfrp1 (secreted frizzled-related protein 1): involved in, ISO
- Atm (ATM serine/threonine kinase): involved in, ISO
- Hamp (hepcidin antimicrobial peptide): involved in, IEP PMID:17090718
- Xrcc6 (X-ray repair cross complementing 6): involved in, IDA PMID:11175667
- Ccnd2 (cyclin D2): acts upstream of or within, ISO
- Nucks1 (nuclear casein kinase and cyclin-dependent kinase substrate 1): involved in, ISO
- Dbn1 (drebrin 1): involved in, IEP PMID:23578130
- Tp53bp1 (tumor protein p53 binding protein 1): involved in, IEP PMID:21915754
- Nipbl (NIPBL, cohesin loading factor): involved in, IEA; ISO
- Dnm2 (dynamin 2): involved in, IEP PMID:15994918
- Prap1 (proline-rich acidic protein 1): involved in, ISS; IEA; ISO
- Xrcc5 (X-ray repair cross complementing 5): involved in, IDA PMID:11966321
